Gene set: abnormality of the pleura
Species: Homo sapiens
Database: Harmonizome dataset GWASdb SNP-Phenotype Associations
Description: An abnormality of the pulmonary pleura, the thin, transparent membrane which covers the lungs and lines the inside of the chest walls. (Human Phenotype Ontology, HP_0002103)
Link: http://jjwanglab.org/gwasdb/gwasdb2/gwasdb2/go_trait/HP:0002103
Set type: phenotype
Association: gene-phenotype associations by manual GWAS curation
Measurement: genetic association by data aggregation from genome-wide association and other genetic association studies

Genes (9):
PVT1, SLC7A14, THRB, PLGRKT, MMP14, CEP350, ADAMTS2, ETV1, SHC4
